PRDM8 (PR/SET domain 8)
Homo sapiens, ChEA3 tissue library, retina

Content: genes co-expressed with the factor in samples of this tissue

Co-expressed genes (300):
VSX1, CRHR1, SERTM1, FNDC9, SKOR2, KCNIP2, MIR9-1HG, CA10, KLHDC8A, NRXN2, PEA15, TTC9B, GRM6, DNER, SLC1A7, NPY, GPR153, CABP2, KHDRBS3, TMEM238L, CHN2, CACNG3, CACNG7, DTX1, CCDC136,
KCNK4, MARCHF11, PTMS, ABCC8, PROX1, PLXDC1, SUSD4, RP11-96L14.7, NGB, VSX2, CNRIP1, RP13-379L11.3, SV2A, CNTNAP2, AGAP2, CTBP2, ZNF385B, GRIK1, POLR2KP2, ACKR1, BTRC, CHD5, RGS8, TFAP2B, IL1RAPL2,
SALL3, SEMA5B, RPL35AP15, AF228730.8, CAMK2B, RAP1GAP, SRRM3, SLC8A2, NRXN3, CPLX3, DRD5, RIMS4, TIMM9P3, DPY19L2P4, SYCE1, RUNDC3A, DRD2, RP11-212D3.2, GRIA3, VN1R6P, INPP1, KDR, RGS7, TRAV24, RASA4,
TUBB2A, TRIM3, CAMK2N1, JPH4, RAP1GAP2, SLC35F1, GABBR2, GPR162, ATP6V1G2, PHF24, ASIC4, SLC6A9, SLC8A3, CELF4, LAMP5, OPN1SW, SLITRK6, RD3L, GABRR1, CADM3, NETO1, CT45A9, IFNA6, FABP6, RGPD4,
TMEM163, KCNK9, LY6H, RPL21P108, AC135999.2, ADCY8, UNC13A, AGAP1, FAM131C, FBXL16, CORO2B, TACR3, GSC2, SLC24A3, FNDC4, ANK3, TP53AIP1, CADPS, ST18, RP11-507J18.1, GRXCR1, PCP4L1, CHGB, DNM1, MAP4,
NTNG2, PTPRT, GATB, CHRNA4, ABLIM3, ARMH3, ABCG4, EPHB6, PCBP3, ULK3, PWWP2A, DSCAM, NLGN3, C3orf70, SCRT2, FEZF2, MAPRE3, WASH3P, TAGLN3, MAP6, MAST1, KIF3C, TMEM179, SYT6, SMIM45,
SCRN1, SYN2, ENHO, SOBP, ST6GAL2, CHST1, NNAT, KCNJ10, IGSF21, FRMD3, TMEM59L, LINGO1, GABRA3, ANKS1A, MSI1, KCNIP1, RTP5, SART3, LHFPL4, MTUS2, TUSC2, B3GALT2, SLITRK2, TCEAL2, ARHGAP32,
FTLP18, TCERG1L, RASA4B, PDZD4, KCND3, FAM168A, BEX1, ANKRD53, CACNA2D2, GABRG2, PCDHGC4, HPCA, NECAP1, KIRREL3, ATP1B2, KCNAB3, SCN8A, IK, OR10Q1, PABPC1L2B, GRIA4, PPP1R2P4, KCNA2, DUSP26, NEFM,
MRFAP1L1, DIRAS2, GRIA1, KLC1, IGLON5, PCBP4, RTN2, UBE2N, CMTM5, MDGA2, ATCAY, GNG3, MADD, TSPAN7, APBA1, TFAP2A, PRSS35, PTPRR, ENDOV, PPP1R2P5, SNAP91, CHRNB2, CELF5, BTBD8, SLC6A17,
CT45A8, CALB2, IGLVIV-59, ASB8, UQCC2, RAB3C, SAMD14, SEPTIN6, TUB, NT5C2, TENM2, LTK, POU6F1, NIN, DLG2, NOL4L, MGARP, MARCHF9, CAMK2G, MED19, CAMTA1, MACIR, RAX2, AMPH, LRTM2,
KIF5A, CBX3P6, HMGN2, PSD, SPTAN1, SMAP2, MGAT3, BRSK2, ADCY5, ATP1A3, TTYH1, TNR, NTSR2, CAMK2N2, VSTM2A, ACAP3, GPR85, PLCXD2, VAMP2, TRPC3, HSPA12A, MLLT6, SLC17A7, CKB, BICRAL,
PRKCB, NSG2, IRX5, MYT1, LANCL2, SLC60A1, NCOA1, TBX2, DSCAML1, GPR179, PTPRN2, CASTOR3P, CPNE6, RTN4, TCHP, MEGF11, FAM120B, CKMT1B, TRIM67, YWHAH, COX20, LINC02693, NGRN, MARCHF3, MGAT5
